Organism: Homo sapiens
Source: Harmonizome dataset JASPAR Predicted Human Transcription Factor Targets 2025
Set type: transcription factor
Association: target gene-transcription factor associations predicted using known transcription factor binding site motifs
Measurement: association by computational motif search

Genes (2500):
SYCE3, CSF2RA, H4C15, SLC39A13-AS1, TCP10L, SERPINF2, H3C7, QTGAL, CYB5A, EPS8L2, GRK1, ZKSCAN3, EPX, LINC02762, H2BC4, MOGAT2, MOBP, SLCO1B1, PBX2, PAGE4, AKR1C1, SDSL, ALG1L2, CYP3A7-CYP3A51P, PAX2,
SMOX, OR1N1, KRTAP5-7, CD300A, RASGRF2, SASH3, PTTG1IP, ALPP, SGK3, USP32, DAG1, HMGCL, RTP5, IRF7, CHGA, MUCL3, DNAJC24, DCDC1, HOOK2, ACOD1, KCNH8, LYPLA2, RBAK-RBAKDN, NUDT10, ANKRD37,
CD27, EIF5AL1, STING1, TAF11L14, TMEM117, OR51G1, XAGE1A, IQUB, PIGU, SPRR1A, SLC19A1, LNCOG, SPDYE14, TAF11L2, MTMR9, ARPC4-TTLL3, PTP4A2, CRELD2, DNAJB8, POLR1A, SSB, CDH24, PRSS58, ROPN1, IL36B,
LRIG1, GPR25, TRIM6-TRIM34, MEST, PDE8B, PAPOLG, VDAC2, ZNF80, UGP2, CD99, SOFU1, NUDCD1, DCANP1, NUDT19, TCEAL6, ERCC1, NR1H4, CDC6, VCL, GOLGA4, TMEM164, TAF11L7, PIKFYVE, SRFBP1, SLC12A9,
PKN1, ARHGAP42, PTPRF, ZNF572, VNN1, KRTAP10-11, CD160, PLEKHH2, OR1D5, OCM2, TSPAN16, KLC3, TIRAP, SOX13, GABRP, IGSF22, CCT2, OR52E8, CLTRN, OR12D3, PAM16, DCLRE1B, PDE4C, ASMT, SYP,
STON1-GTF2A1L, GALNT3, HOMER2, ATP6V1G3, UNC93A, SOAT1, LEMD3, EXO5, PGAM4, FBXO43, LIN9, TCEANC2, CIMIP2A, PGM5, NCF1, ALG12, TINAGL1, TBC1D25, AKAP14, RPL35A, MRPL35, MZB1, CALB1, ZNF761, RASGEF1B,
SLC23A3, TESMIN, MRPL33, NANOS3, GOLT1A, THAP6, CDC42EP5, MOGAT3, SIRT1, FAIM, FLRT3, TEX36, UFSP2, POTEB3, VPS72, LGALS7B, DTX3, WNT3, WNT9B, SHOX, HAS3, KRTAP2-2, NPS, TMEM80, FCRL3,
DHDDS, FOXD4L3, OR52E2, TANK, IRAK3, NDUFB2, PRMT9, RDH13, ZG16, OR52E5, CYP2C18, ABCG4, NSD2, CALCOCO1, ZP4, ATP6AP2, RGPD6, OR10H3, GZMM, PJA1, EBLN2, ANKRD66, ZNF780A, HIF3A, CLSTN1,
OR2W1, LACRT, JPH2, OR5K1, PAPSS2, MICB, DGAT2, TANGO6, GAD1, RUNDC3A, EIPR1, JAGN1, PSORS1C1, RCSD1, PRCP, KRTAP11-1, ETFA, LNX2, LAPTM4B, IL36RN, BCL2L2, ZNF439, SOAT2, TAF11L6, TAF11L4,
SIRPD, NPNT, ZNF730, UPK3B, PALD1, PLEKHF2, GAGE12C, GAGE1, GAGE13, GAGE12H, GAGE12D, GAGE12E, GAGE12F, GAGE12G, GAGE2E, GAGE2A, PLPPR2, CALML3, FBF1, KIAA0232, GUCA1ANB-GUCA1A, PPM1E, VTA1, FGFRL1, COX8A,
PORCN, CIB3, TPRX2, PRDM9, SLC38A1, WFIKKN2, OXSM, UBE2Z, TCF7L2, MTMR1, AQP8, SLC25A15, LRP10, CNKSR1, FAM240A, CYB5R5, SPINT4, EPHA3, CWF19L2, COMMD4, OR8U3, RASSF3, HEATR9, LSMEM2, SEPSECS,
TEX13A, KRTAP19-2, VTCN1, PLA2G4B, PILRB, B4GALNT2, SALL4, ZBP1, DENND3, ITPA, EPHX4, GPRIN1, TRNP1, FAM236A, FAM47E-STBD1, PGK1, CD1E, PARD3B, DEPDC7, ARK2C, FCRL1, PCARE, TICAM1, DNAH14, PSKH2,
PRAMEF33, OR2T34, ASIC1, ADCY2, SPINK5, OR4C13, FYCO1, KRTAP5-2, EI24, IL6R, NR2E3, CDX1, PLPP6, LGALS13, ZNF391, PCDHB16, SIK2, KLHL27, ARGFX, SH2D3C, ADAD2, KPLCE, ZNF701, KCNAB2, NPIPA8,
MCEMP1, APOC4, DDB2, DCK, EDRF1, TCP11L2, OLFM4, HNRNPM, STIMATE, STIMATE-MUSTN1, LCE6A, DAZAP2, NDUFV1, LALBA, OR7D4, GKN1, GMDS, PTCH2, ATCAY, CAPN10, RNF11, KCNV1, OR10X1, MRPL43, FILIP1,
ATP5MGL, BECN2, HEATR6, ODF4, CAPNS2, PTRH2, HSPD1, SLC38A3, MAGEB2, CCDC61, BPIFA2, DDX59-AS1, ST3GAL3, S100PBP, ARRDC2, TSSC4, DOC2A, ITM2B, CNTNAP2, MDFIC2, MC4R, SRRM3, AGFG2, AP1M2, DDX3Y,
JCHAIN, EIF3E, MCM7, CRB3, PCGF5, TVP23C-CDRT4, HOOK3, TTC39A, CORO1A, CXCL13, PAIP1, ASS1, PKHD1L1, RGL4, SGPP2, RPL21, TP53AIP1, NPEPL1, ANGPTL4, EGFL6, RPS4Y2, CD163L1, SCEL, RIPK2, TENM3,
SRRM5, PHF20, B3GALT5, MSH2, GLIS2, RNASE7, CARD11, AS3MT, GNAI3, FASTKD1, TMEM35A, AREG, ZFYVE16, GALNTL6, PNLIP, XRCC1, GNAO1, ZC3H4, NFIB, GARIN5A, CBLL2, PLAAT3, NCEH1, MTHFD1L, NCOA4,
TRIB3, TAS2R42, MGST3, ENO2, H2AC11, CFAP96, SLFN12L, FGFR4, ALDH6A1, PYDC1, CD2, AGTR2, HLA-G, SLC6A2, VCX3B, PPT2, FGD2, GBP6, REST, RNF8, MAP2K6, FOXD4L1, TMEM72, ITM2C, GUCY2F,
CHST11, NFKB1, G6PC3, SFXN3, CD22, CYB5B, IL17B, SPATA17, AMOTL2, FAM110A, ZNF169, WDR64, CUL9, NUCB1, SULT1C4, XAGE2, PMF1-BGLAP, CBARP, CDK10, OR2A7, MEX3C, PLS1, AMMECR1L, CTNS, SHPK,
CTU1, GPR52, ATP5MF, ATP5MF-PTCD1, DNPEP, TGFB1I1, ARPP21, SPSB4, PSMA4, ZNF267, FOXB1, TMED5, ASB17, RBP7, GPR148, OR10G3, ZCCHC7, SEC14L5, PDE6B, TRAF3IP3, HPR, PWP1, SUSD3, SMIM35, COX4I1,
GZMK, RNF223, SLC1A6, GNB5, CXCR1, LGALS9, ATP6V0B, RNF10, CCR7, TEX51, R3HCC1L, ECRG4, TELO2, NUDT5, XKR8, GBP5, NAA40, GPRC5A, RPL3L, CP, PCOLCE, CERS4, WNT8B, CAVIN2, AOX1,
OR51L1, G3BP2, CHIT1, ZEB1, DDX10, SERPINA7, CERKL, NEUROD1, GOLGA7B, CXXC5, MAGEB17, CDH15, OR51V1, COMMD3-BMI1, NAV2, OR2D2, CCDC74A, SERPINB10, EPAS1, TRIM48, HNRNPCL4, TMEM225B, ABRA, INSC, ARPIN-AP3S2,
LRIF1, C5AR2, KCNMB3, HSPB8, CNTLN, NUDT1, MRM2, MSI2, NCAPG, ANKLE1, ASIC2, CAV1, FDX2, GALNT15, MINDY1, PRUNE1, ZNF212, BSND, EIF5, ARID1B, ATP6V0D2, FCSK, CCN5, DEDD2, KCNE1,
TMEM236, TRIM26, MTX2, WDR47, RPL10A, PARPBP, NUP37, CES2, CIAO2B, GJD2, CNPY3, OTOG, TBC1D19, TMEM213, LIMK1, APBA2, ZFYVE9, NADSYN1, DHCR7, EDN3, OR6C2, B3GNT5, LDAF1, CTTNBP2, KIF4A,
KRTAP21-1, NPPA, CAPN1, SLC25A41, MS4A5, APOC1, MAN2C1, IFNAR2, HSPB3, ANLN, CYP4Z1, VN1R5, SIGLEC16, CDHR5, CLPP, OR5I1, TAAR5, NSUN3, CALCRL, PXMP4, LMAN2, ADGRE5, SYNPO2, LPP, OR5P2,
FCGR1A, RFPL4A, TRPS1, SCN10A, TLCD1, DDX60L, HPSE, MEA1, KCNJ1, YIPF6, SPMIP9, ARL4A, TGDS, ZNF282, NME1-NME2, GUCA2B, RFC5, SDE2, MAGEC1, SERPINF1, SPATA46, C1QTNF1, SLC13A2, HAT1, DNAJB12,
SCN4A, ZNF446, OR1M1, ADAMTS3, OR10V1, ZNF587, TAF11L13, RRM2, PPP1R1C, HPCAL1, CCR2, ZNF660, ZNF865, NRDE2, BCL2L13, FA2H, KIAA1143, PHOX2B, CYGB, LBHD2, LSM5, AVL9, ZNF273, SNRPA, DES,
ZNF483, APOBEC1, SIGLEC7, OLIG2, CFAP73, UGT1A6, ATXN7L2, HELLS, ARF3, MTPAP, ERICH3, ABI2, SLC30A3, DNAJC5G, SLC48A1, FCN2, MYO1H, CLHC1, OR2A4, FIGLA, FCRLB, CCL28, FAM181A, PLA2G1B, RBMS2,
MAMSTR, MESP2, FAM234A, COL27A1, TMEM144, MAT1A, BEST2, CRK, STK4, LRRC52, RCC1, RFPL1, MAPK14, DLX4, PCDHGA7, DNAH3, GML, MLANA, GNAI2, OR5F1, RANGRF, CCT7, AGA-DT, AGAP3, FRG2C,
NAPSA, MRPS22, ITIH2, TMEM138, GREB1L, OR2C3, TMEM31, EHBP1, CFAP97D2, LY6G5B, IL9R, NDUFS7, ZNF233, DNTT, PRDX4, CHEK2, SOS1, ZNF30, OR4A16, MUTYH, GPR18, HM13, MCM10, ADAM32, MGST1,
BBLN, NRP1, HS6ST3, ARG2, ZNF490, RFXAP, DNAAF3, OR2T7, B9D1, LONP1, SPIRE2, LRRC14B, FOXA2, OR2F1, PRADC1, THAP3, FOLR3, BZW1, GP1BA, PDE1B, EXOSC4, CCDC190, SCGB1A1, ATP7A, ICAM2,
PDPK1, TRIM49D2, PEX12, DUSP28, APOL5, SERPINB7, ZNF700, SSR4, PAFAH2, GNG14, TMPRSS11B, FBXO9, SVOPL, DPEP2NB, ACYP2, ZNF727, SLC22A24, PDE5A, TAF11L3, SINHCAF, KCNK16, ZNF574, FBXO34, IL17C, LYZL1,
SLC25A37, ATP13A2, MED6, FAM180B, TMED7-TICAM2, TMED8, SAMD15, NFILZ, OR51I1, OR4K14, MED18, STK17B, NUP188, DOLK, PPEF2, ZNF496, HLA-A, PMEL, STAM, TATDN2, MAGEA8, PLA2G4E, ALPK3, NHLRC1, GAPDHS,
PLRG1, GAGE12J, LACTB, ZNF121, MFSD11, TCF7L1, C5, CLPSL1, GAGE12B, CTF1, POLD3, PMS1, RPP30, TUBB, ZC2HC1C, USP37, HMGB1, MYH2, RRP12, PRDX1, OR51B2, REP15, COL4A2, CCL3L3, PPP3CA,
SIRPG, OR3A3, TSPO2, DRC7, DNAJC6, FBXO27, ZNF33A, IL17D, IMPG1, OR4K1, MRLN, CDKL1, PICK1, P2RY8, GRK2, WDR43, PCDHA5, BDNF, BRDT, ZACN, PNKD, PDK2, MSH5, PRPF38B, SERPING1,
METTL13, MYH15, SSR1, PRB2, GPD2, MYB, ZBTB21, PLXNB1, PRR5L, NFKBIB, CLDN12, LINGO2, IL3RA, NICOL1, FBXL15, RNF125, ZMYND11, FERMT3, CRIPTO3, SELPLG, LYZL2, SLC30A9, FZR1, ASAH2B, RABGGTA,
OR51E2, OR51C1, IL7, GLI3, SRL, FBXO40, SHFL, KIR3DL2, SUMO4, ATF3, STXBP5L, TRAPPC3L, ZBTB46, FAM81B, PATE1, HOXD9, NT5E, CDK20, CA3, TIGD4, OSBPL6, MCMDC2, TTLL10, XKR9, MPV17,
SHMT2, PFKFB2, KDELR2, ROPN1L, CCDC63, CABYR, NTNG2, FARP1, CNOT10, MYO15B, TADA3, EMC2, ZNF418, STPG1, RGS14, SLC4A1, APOE, DSG4, LPL, CSNK2A2IP, RBCK1, TMSB4Y, TAC1, ATP6V0A2, BTBD17,
KRT82, HMBOX1, INTS9, CLEC17A, ZNF679, JMJD7, JMJD7-PLA2G4B, WSB2, MALSU1, UBE4A, NOLC1, ELK4, WDR76, KIF15, GP6, PIDD1, ECH1, SNX30, MASP2, SPMIP5, GXYLT2, PTMS, SULT4A1, CHRNB3, CKAP4,
TFR2, SART1, RND1, MANBAL, CYB561A3, SLC26A9, ARK2N, KTN1, STYXL2, DMAC2, OR14L1, TACR1, RAB28, SLC22A13, BDH1, ZNF749, DTHD1, GPR82, TRIM2, DYNC1I1, OR10A4, TUBAL3, OTULIN-DT, HPDL, IQCJ-SCHIP1,
PCDHGA10, OR51B4, LCE1E, NMRK2, FOXR1, NKAPL, ARID5A, ADAMTS18, TEKT1, KIF27, GPHA2, KCNC1, IQCN, ERBB4, SEM1, BLVRA, NIPAL1, TTLL3, DAND5, SOX10, GPR26, SPDL1, PWP2, FES, PGAP3,
MMAB, VRTN, ABCD4, CALR3, TPGS1, STK36, RNF25, CEBPB, DYDC1, ACTN2, E2F4, TRNAU1AP, LRRC34, LRRIQ4, QTRT1, IFT43, APOBR, ZNF805, NPAP1, CLEC3B, NPY4R2, ATP5F1E, SPOCD1, GGT6, PTPN20,
SEMA3E, SH3RF2, RRP1B, ACHE, RERG, LGALS14, DCLRE1A, CARD14, BFAR, PARN, GINS4, UCP3, OR11H7, TNFRSF1B, MYH16, LIX1L, ATP6V0C, SYNJ2BP, SYNJ2BP-COX16, TCEAL9, TPRN, CCL17, SENP2, WDR53, CAND2,
OXSR1, LDHD, CNGA3, KLK10, QARS1, OR8B3, PPIL2, NAALAD2, APPBP2, NOC3L, NFAT5, DDAH1, KRTAP13-3, STAMBPL1, EVI5, RPS6KC1, FXYD6-FXYD2, CREM, CUL2, ABCG5, OR2T35, PTAFR, SLC6A20, KRT7, MMP28,
H2BW2, ESPL1, RAD52, ERC1, LTA4H, NOP53, CACYBP, SCYGR3, CCDC169-SOHLH2, PRKD2, DDX43, IRF5, GINS2, PRAMEF20, FHAD1, GALM, VWA3B, RBM34, TRIM15, S100A6, CD226, OR2M7, TMEM204, COQ9, CIAPIN1,
ZSCAN20, PAPOLB, GLMN, RNASEL, TTF2, FAT2, SPRING1, GGA3, SUCNR1, STARD6, HRNR, POLR1H, SLC25A19, PRPS2, TAFA1, WHR1, PRAMEF26, TSSK4, CTAG1A, SCYGR6, PRR20G, RHOXF1, NOMO1, DNAJC5B, NCOA1,
LRP12, OPRPN, LIPT2, DDA1, COL5A1, PDXDC1, GPR78, RPP40, CD2BP2, ZNF28, PAGE2, ATG7, PTGER3, KRTAP4-6, MRPL16, RD3, KLF4, OGA, GMEB1, TPM4, ARFGAP3, FOXI1, DHRS7, USP44, IL18,
KLHL1, LRRC66, FMO3, LAMC2, G2E3, TPSB2, VAC14, CEP295NL, ADTRP, ARPC1B, TRNT1, MTOR, CSAG2, SMIM29, DCUN1D3, LYRM1, ERI2, ZNF583, JPH4, GPAT4, PLK1, KLHDC2, RRP7A, HSP90AB1, EFNA3,
PCDH15, PECR, MTMR11, ZNF177, FMC1-LUC7L2, DRD2, FBP1, SSR3, POU2AF1, EXD2, ZNF616, FOXE3, DBX2, MOCS2, DEFA4, RIDA, PAPLN, PAGR1, PEX13, TMEM145, TUBGCP4, KLK12, SNRNP48, TBC1D26, SLCO2B1,
GLDN, DEFB4B, SLC35F3, NFIA, ACSF3, HMGCS2, MS4A2, CCDC182, ZNF202, VCX, SYNGR2, LYPD2, ADH1C, LAG3, SNX9, CSNK2A2, NPRL3, DDX39B, OR13C5, ENTPD3, IFNA5, SLC61A1, USP30, ARL6IP4, ERICH1,
GRIN3B, TOP1MT, MORN3, CCL19, NANOS1, UPF1, SYNE2, ZFHX2, TNIP1, NRBF2, ATP10D, TSPAN4, CA8, RIPPLY3, VSIG2, TMEM191C, MAP3K3, TRPV2, IL22RA2, SLC44A5, BCHE, BCAT2, ITPRIPL1, HSBP1L1, CD36,
PXYLP1, CD1B, ACTR2, CDC20, ATP10A, ZNF462, CIBAR2, TMPRSS7, DCAF8L2, MT1HL1, GNAI1, CATIP, PDCD6, SPDYE6, TMEM128, SIPA1L1, TRAPPC9, TFDP3, PNLDC1, TOMM5, EXD1, CHORDC1, NOL7, ABHD12B, H2AC6,
CDHR2, ANO5, PNPLA6, DCTN6, GFRA1, TMEM67, CABP5, CCDC160, MAP2K5-DT, PNCK, MRPS10, TMEM270, POLR1D, CIC, DIAPH3, PATJ, PNPLA2, NRSN1, SCN2A, NDNF, TMEM181, ZNF276, CST11, ST6GALNAC3, SMPD1,
TOR4A, MYLK3, NME7, BLZF1, PIK3C2G, SUPV3L1, OR52A5, REL, MAPT, ZBTB16, ITGB3, ECM2, TTC12, CLEC4A, FRMD4A, CFAP92, SPACA5, SOX6, TMEM88, SLAMF8, ETFBKMT, BNIPL, OR2V2, SERINC3, IGLL5,
FCRL4, MAP3K7CL, PPM1M, SLC25A17, LRBA, KIR2DL4, CAVIN4, GLYCTK, CDC123, HES7, ZNFX1, CRPPA, EGLN2, PLA2G4F, TUBA8, TEKTL1, CNTF, CYFIP2, TOX4, CTRL, ITIH5, PSEN1, PLCE1, MFAP5, ABCB11,
WFDC2, KRTAP13-1, ZSWIM1, SRCAP, CFAP53, BICRA, CMC4, TFPI, OR1J1, KCTD2, ST8SIA1, PODN, TMEM174, CASP12, DGKQ, EXOSC8, CNTD1, COA3, KLF5, PCNX1, CUL1, AMPD3, OR10S1, EEF1AKMT3, CLDN2,
KIR3DL3, ZCCHC4, ARID3A, NOL6, TMIGD2, DEFB135, MBD4, KRTAP5-1, EIF3B, CHP2, VPS45, HMOX1, APOC3, CTNNA2, SAYSD1, WSCD1, BTBD8, KIN, FLACC1, LACTBL1, ATP6V0A1, RAB4B, SDCBP2, EPS8, AAGAB,
PSG6, THRSP, SLC22A9, ZNF69, PGRMC2, DNHD1, PLOD1, ESR1, LETMD1, SANBR, PNMA5, CHAMP1, RFX6, EEF1A2, TRIM42, FCGRT, TMEM235, UGT1A5, MTARC2, APOBEC3G, LARP4, DNAJB4, TNNI2, CDCA3, PTPN1,
ZNF429, SOX30, DNAJC1, UBXN7, MAGEA9, SCN7A, ZNF441, CD320, ZNF763, PHF3, ZNF74, CHRDL2, KDM4C, LCE1B, MACIR, ACOT2, TBX10, PTCH1, FAM90A1, NPEPPS, TJP3, SAXO5, GALNT8, PTCD1, SSBP3,
OR5M3, HVCN1, FFAR2, CER1, SIDT2, ETS1, RPP21, PLIN4, IL2RA, CDRT15L2, PCDH7, PEAK3, ZNF627, ELOF1, ZNF714, CHRNA5, DUS4L, IGFL1, TNS1-AS1, LARP1, CPSF4, METAP2, RNF123, GPR152, PTPRE,
MPZL3, THAP9, DEFB136, DLEC1, OR6C70, OR14A16, RASSF7, OPALIN, ZNF613, ADCY5, CLUL1, USP5, FSCB, TGOLN2, RAG2, CLEC18C, MIA3, SH3GL3, RFPL4AL1, CEMP1, RAB21, NTHL1, SFXN5, OR56A4, GCNT3,
OR4F17, BBX, MTG2, ELANE, ABCB1, SYMPK, CDHR4, ANKRD54, DOCK3, BANF2, ABRACL, COX7B, PLN, SH3GLB2, AIFM3, PRKCQ, COL13A1, PLA2G2C, SLC9C2, TULP4, ALDH1A2, MED30, NOSIP, OPTN, OR8B4,
PILRA, TRIM72, APOH, FAM50A, MXI1, ZBTB8A, CTPS1, SEL1L, EVI5L, ATOH8, KDELR3, FAM237A, DPEP3, FSIP1, ZNF23, RPH3A, DUS4L-BCAP29, CDK18, SIN3B, TERF2, KMT5C, TACC2, MLIP, TMEM91, SPACA3,
ATP6AP1, PRSS8, CCR8, SLC38A4, CDH23, FAM170A, UPB1, LTF, RIPPLY1, MRPL54, GTF3C3, PPT1, MUSK, PKD2L2, MAGEC3, SLC4A3, SBNO1, FST, SNX12, DHTKD1, ZNF782, EGFLAM, TYRP1, SLN, RPA4,
FDFT1, ZNF737, RPS6KB2, ZNF853, KLHL6, IFITM3, DLX6, SPNS2, ADORA1, GRPR, RAD51, CCDC183, GCGR, RBMS3, OR14J1, CCNY, TENT5D, OR5AU1, PKN2, APEX2, GDE1, POLR2F, ABCB8, ZBTB3, SRP19,
ARHGAP11B, ARHGAP11A-SCG5, ARHGAP27, PI4K2B, PIGW, SLC45A1, ZSWIM9, KCNH5, BATF2, HDX, RAB41, SPATA19, FABP4, HCK, GABPA, SMPDL3B, GREM2, FAM117A, OR12D2, OR4S2, CCDC30, CEACAM6, SIGLEC9, UPP1, WNK2,
RBBP6, BNIP3L, GLIPR2, GPD1, HS6ST2, HCLS1, PKIG, SACK1E, COX4I2, SEL1L2, SPINK4, SPMAP1, AK4, TMSB10, SNX15, PGAP1, CNPY1, RNF148, SLC66A1, PAX4, SEH1L, EMC10, OOSP2, FBXL6, KLRF1,
LOC100288966, WDR73, ZNF16, PCSK5, ZDHHC13, STX16, MOXD1, FAM9B, ANKRD12, DHFR2, KCNK15, IFNAR2-IL10RB, WDR90, SCHIP1, KRABD5, RUNX1, SLC25A23, GPAT3, GAST, SHLD2, GAB2, SFT2D3, PID1, CFAP107, ENY2,
LARGE2, SPATA1, OPN1MW3, HJV, TMPRSS11D, PIGQ, NHLRC4, CCDC9, ST3GAL5, LINC02268, AKIRIN2, SCAPER, OR2T6, FDPS, MT1B, ALG10B, HKDC1, POLR2G, CDRT4, MACROH2A1, SLC5A8, SPRYD7, CCZ1B, DHODH, MYRFL,
TXNDC11, CD44, RHOC, SEC16B, TLE3, NDUFC1, STRIP2, EHD2, RAPGEF4, COCH, BBS2, ZNF551, LIPJ, DHX8, VPS8, CCL22, YPEL4, CCDC62, CEACAM16, MAPK7, OR10P1, BUB1B-PAK6, XTBD1, ZNF138, C2CD2L,
GIPR, UBE2I, IL22RA1, SPCS3, BRD9, TRIP13, CDR2L, OMA1, SPAG16, MRAS, ACSM1, BRIX1, RGS8, HS3ST4, USP43, POLR3C, RNF115, AEN, IKBKE, CRISP2, PAEP, AGPAT1, RNF5, ENPEP, EXO1,
LRRC10B, PCDH10, MRGPRE, RASGRP1, ABTB3, BTF3L4, ANKRD7, CLDN19, CFAP418, OR2H2, CFLAR, SNCAIP, MED11, CELA2B, SLC39A10, ZNF831, OR2AG1, OR12D1, XRCC4, MAGEB5, G0S2, ARHGEF9, KRIT1, ANKIB1, KIAA0040,
CRNN, ITGBL1, KCNK4, CMBL, KCTD13, EIF2S1, BBIP1, SMIM10L2B, CCDC47, PPP1R2B, CIRBP, CD300C, ST8SIA2, SERPINA9, AMBP, POLH, THSD7A, POLR2J3, ATOH1, SPRR4, TCF7, HEPHL1, STAP1, CACNB3, EPN3,
DNAJC15, RTL3, SNRNP70, ABHD16B, FGF12, OR5W2, PIP5KL1, PIK3R4, TRMU, OGFR, TP53INP2, PRRT2, TM4SF19, STEAP4, TLK2, STARD3NL, TDRD7, RAB37, PIK3AP1, RSPH9, SCP2D1, SPON1, DMRTA1, CA4, SMIM26,
CTDNEP1, OR2B6, NFASC, BRSK1, CPLX2, ZNF479, KRTAP1-4, TPSAB1, SLC13A1, ANO9, CEACAM21, CKAP2, SCARA5, TRAK2, TRIM33, SLC25A32, OCRL, RELN, VANGL1, WDR17, FAM13B, TEX13B, IL21R, KBTBD12, COLEC10,
VSIG8, TYW5, BRIP1, TNN, TTR, TCHHL1, MSMB, SCAND3, KCNK5, CNOT9, ZDHHC15, ANKRD42-DT, NCR3LG1, FNDC7, CCNB1, FBXW8, FFAR4, HS3ST2, GLRX2, MRPL4, KIF20B, SPATA2, TSTD1, MINAR1, NUP93,
SLC9B2, CCDC200, SERINC5, IQCK, DEFB124, UBL4B, SLC9A4, BTN1A1, THOC2, MYO7B, HIP1R, RPL15, CYP20A1, PRRT3, MAP4K5, IL32, VGF, DLG1, C5AR1, OR2M2, CXCL14, GNG2, FAM170B, SLC25A45, GPT2,
SLC11A2, MFSD1, ARMCX3, OR13F1, OLAH, SH3D19, OR51A7, DKK2, ZSCAN10, SCYGR2, ZNF674, ARHGAP19, SMIM31, VPS51, TLE5, SNRPD3, GUCD1, TMCO5A, COX11, STXBP4, GARS1, SYTL5, ZNF277, RNASE3, CPSF6,
LIAT1, KLHDC10, STEAP3, MED31, TNMD, XAGE5, BAD, IL2, HINFP, ACR, NDUFAB1, PTCHD4, EXOSC9, ARL11, PSKH1, IL11RA, CAMK2B, OTOGL, TLR8, TM6SF1, IFT88, DMRT3, OR8K3, SNRNP40, CTRB1,
SLC6A14, DDX1, OR52E4, GAPVD1, PRELP, PAX5, TIMP4, PMPCB, MLST8, MCHR2, CSRP1, DMTF1, PRICKLE1, LCE1D, ANKRD6, CST9L, IGSF9, OSCP1, IGSF23, MAGEA12, CSAG1, CHD9, SPINK7, HSBP1, CEP162,
KRABD2, DIDO1, RAET1L, ZSCAN12, ZNF501, PCK1, RHOBTB1, SRP68, SLC8B1, DDX60, VGLL4, UQCRHL, TBC1D3G, DUT-AS1, TRHR, DHRS7C, UBE2L5, PTPRJ, HTRA4, NCAN, XDH, SEMA4A, OR5AL1, ZNF268, APOBEC4,
MTFP1, TBC1D3B, TBC1D3L, CPXCR1, ZNF467, COL19A1, DDX18, CLCF1, ZNF776, ZNF219, GPR107, BTG2, RTP1, ACBD4, CDH22, BLTP3A, KLKB1, MYO1G, UBAC2, CLDN22, NAA15, NBPF11, HTRA2, FAM32A, VPS11,
ZNF155, FECH, SULT6B1, FRMD8, MAP3K4, TSPEAR, DCAF13, ARMC9, ZFP42, EVI2B, ITGA6, OR10C1, MAGEB6, TRIM39, ISLR, OR4K3, CHRND, SACK1D, DEFB129, HOXD13, DRAM1, ZNF708, RAET1G, ATP11B, CENPS-CORT,
DBH, HINT3, FFAR3, MLYCD, CD48, CAGE1, RIOK1, PBOV1, ZNF497, PLAAT1, PRSS2, CMTM1, POMK, GAPT, ABCG2, RGS9BP, RANGAP1, PRSS16, LDHAL6A, SCNN1A, IL33, IMPACT, DBNL, AVEN, PADI4,
MKRN3, ZNF85, DDX19A, TMCC1, PROC, PWWP3A, SACK1H, SETD9, XCL1, CAPZA2, DUOX1, AZIN2, TMEM68, LACTB2, FCGR2A, GTF2H2C, NPIPB13, GPS1, FCGBP, SPANXA2, SELENOP, VPS18, CADPS, DYSF, RARRES1,
IMPDH2, CACNA2D4, ZNRD2, CIROZ, DNMT3L, BEX4, DBNDD2, CUTA, SLC29A3, PRX, IFNA4, PSMB7, ZNF600, HNRNPH3, FANCG, TMEM178A, CD300LD, ZNF304, LRRC47, SYCP2L, CHRNA4, CSTB, SLC71A2, TSG101, SMARCA2,
CXCR2, CASC3, OR4K2, FBXL7, MYADML2, NTMT2, ARID3B, KXD1, TCEAL1, OR52I2, CHTF18, TNFSF13B, TMEM247, ASCC1, CASQ1, OR4L1, TC2N, TMEM71, TXLNG, SLC12A2, CTNNBIP1, DBF4B, LMBRD1, TXNL1, ACP7,
ARID2, SIRAL2, RTN4R, SLC37A3, RAB19, OR10T2, LY6G6C, EPS8L1, TSPAN17, TFAP2C, TOM1, RBM25, TRAPPC1, CNTROB, ACO1, VAPA, ACTR6, ARHGEF4, ZNF37A, OR6B2, SV2A, STMN4, COX7A2, EPHB1, TMEM120B,
IGFL2, HSPA2, SLC6A19, COASY, ASB4, LOXL1, LYPD4, CRTAC1, GRAMD1A, APOL1, SRR, NAMPT, UPF3A, CDA, ITPRIP, CCDC86, PGBD1, RARS2, ORC3, SPINK13, NUDT21, MGAM, DNAJB6, LIPT2-AS1, CMTM2,
DAGLA, TMA16, CD74, UBA2, AFF1, ST6GALNAC5, DDX20, ZNF181, SLC7A11, GJA1, TRAPPC13, SHLD3, OPA3, GPR4, RNF133, EIF3C, TBXT, KCTD7, FAM156B, TMEM231, FBXO3, MMP26, ARHGAP31, PCMTD2, TSPAN7,
NFXL1, TCN1, SLC45A4, PTBP1, ANKHD1-EIF4EBP3, OR1E2, PLIN3, TM4SF1, NAPEPLD, RGPD1, RABIF, ARMH1, LRRC31, DCAF7, ALG11, FTHL17, VSIG10L, MAGEA2B, NME4, NOX5, PPARG, OR10G8, FSIP2, FBXL4, OXLD1,
CCDC137, DAGLB, RNF185, TIMM10B, ARFIP2, WIPI2, C4B, C4A, HAUS4, OR6C65, EVC, GRXCR2, ALMS1, ADAM20, TAS2R1, SMIM5, SMARCA4, TMEM141, CMTM3, TWF1, SAGE1, GRIK4, TNRC6A, KLK8, POLR2H,
RHD, ICE1, TIPIN, FBXL2, NELFCD, AAMP, OR9Q2, MOG, STK11IP, TTPAL, NR2F2, GIPC1, ACOX3, AMY1A, STX3, GAR1, AGBL4, ELAVL4, REC8, CTR9, USP25, PABPN1, ACBD5, DIPK1A, RGS5,
ESPNL, HYLS1, PALM, C1R, SLC27A4, MRPS27, STEAP2, KCNC3, MYOZ2, GOLGA6L9, TRAPPC2L, CYP26C1, EVPL, SLC1A3, OR52B2, MRPL57, FAF2, CCL23, GTPBP8, TUSC3, UBE2D4, URGCP, CENPVL3, CENPVL2, TMEM156,
SIRT2, STK17A, FAM228B, CDH11, FBXO6, ADIG, AMN1, IFNGR2, EXOC3L1, ABCA13, PAFAH1B3, SDF2L1, PSG8, ADIPOQ, CNTNAP4, ROS1, LIMK2, ZNF804B, XKR5, EYS, YWHAZ, NDUFB1, CD19, ERLIN2, DOCK8,
ADAM21, CACNG3, OR52N1, ASXL1, RBM3, TSPAN32, RCCD1, ZBTB44, CIMIP2B, NPIPB15, POLM, DPEP2, TBCC, PSMB11, COPG1, GPR32, VWA5B2, SEMA3A, SYSRN, CYP1A2, SNRPF, SQOR, TAAR9, ALKBH5, ADAM19,
UQCC3, OR56A5, SIAH1, PRDM16, PLEK, RHOV, ADCYAP1, ACTRT1, WDR5, PLAC1, VMP1, DRP2, CPSF2, PIP5K1A, KIF5C, MAPRE3, PRR22, PRDM7, FAM240C, TBC1D12, PPP1R26, ATXN2L, SPATS1, RUBCN, PHGR1,
GAB4, HSD17B7, PRSS41, STUM, TRIML1, PHAF1, TMEM65, LRR1, PSD3, TAC3, XPC, LSM3, WTAP, DEFB112, MVK, OSGEPL1, UBE2Q2, IFT57, NAXE, TMEM169, KCNJ13, GNPAT, FSAF1, LITAF, UNK,
HDHD3, CCKAR, FAM240B, REXO2, HASPIN, PARVB, DYNC2I1, OR10J5, TSPAN15, CLDN6, SELENOW, NXPE2, MLNR, RAET1E, LILRB4, CDH19, LAD1, LUZP4, SERPINI1, PDCD10, SLC9A8, CPLANE1, MTAP, BEST4, PADI2,
KIF7, TMPRSS9, NCKAP5L, KRTAP20-2, OR9H1, APLP1, SPEM3, DMRTC1B, TNNI3, KCNE4, ATP11C, HERPUD1, POLD4, ACSM5, ATP1A2, RHCE, APCS, RIPK1, SPG11, MAGEA1, EMB, ZCCHC3, TMCC2, KRTCAP3, CLIC6

Gene list: TBR1
T-box, brain, 1. This gene is a member of a conserved family of genes that share a common DNA-binding domain, the T-box. T-box genes encode transcription factors involved in the regulation of developmental processes. A similar protein has been disrupted in mice and shown to be critical for early cortical development, and causes loss of projection neurons in the olfactory bulbs and olfactory cortex. The C-terminal region this similar protein was found to be necessary and sufficient for association with the guanylate kinase domain of calcium/calmodulin-dependent serine protein kinase. [provided by RefSeq, Jul 2008] (NCBI Entrez Gene Database, 10716)
Link: https://ncbi.nlm.nih.gov/gene/10716
